# congenital myopathy

Organism: Danio rerio
Source: Alliance of Genome Resources disease annotations
Evidence codes: IEA electronic annotation; TAS traceable author statement

A myopathy that is characterized by hypotonia and weakness, usually present from birth.

Associated genes (3):
- hacd1 (3-hydroxyacyl-CoA dehydratase 1): implicated via orthology, IEA based on HACD1 (Hsa)
- ldb3a (LIM domain binding 3a): implicated via orthology, IEA based on Ldb3 (Mmu)
- selenon (selenoprotein N): implicated, TAS (cl504) PMID:40087793; TAS (cl503) PMID:40087793; TAS (cl502) PMID:40087793

Further genes annotated to more specific terms (140):
acta1a acta1b actc1b acte1 actn2a actn2b amph ankrd1a ankrd1b bag3 bin1b bin2b cacna1sa cacna1sb cav3 ccdc78 cfl1 cfl1l cfl2 clcn1a clcn1b cntn1a cntn1b col6a2 cryaa
cryaba cryabb ctns desma desmb dnajb13 dnajb1a dnajb1b dnajb4 dnajb5 dnm2a dnm2b dnm3b dst flna flnba flnca flncb fxr1 gfer hmgcs1 hspb2 hspb8 jph1a jph1b
kbtbd13a kbtbd13b klhl31 klhl40a klhl40b klhl41a klhl41b ky ldb3b lmod3 map3k20a megf10 msto1 mtm1 mtmr14 mtmr1a mtmr1b mtmr2 mtmr3 mtmr4 mtmr6 mtmr7a mtmr7b mtmr8 mtmr9
mxa mxc mxg mybpc1 myf6 myh6 myh7 myh7l myhb myhc4 myhz1.1 myhz1.1l myhz1.2 myhz1.3 myhz2 myl1 myl2a myl2b mylz3 myod1 myot mypn neb pacsin3 pax7a
pax7b pdlim5a pdlim5b pdlim7 pln1 pyroxd1 ryr1a ryr1b ryr2a ryr2b ryr3 scn4aa scn4ab smyhc1 smyhc2 smyhc3 spega spegb stac3 svila svilb svilc svild tnnc2.1 tnnc2.2
tnnt1 tnnt2a tnnt2b tnnt2c tnnt2d tnnt2e tnnt3a tnnt3b tpm2 tpm3 ttn.1 ttn.2 tuba8l2 unc45b zgc:154055

Identifier: DOID:0081337
Synonyms: Batten Turner congenital myopathy
Parent terms: is a myopathy
Child terms with annotated genes: congenital myopathy 13 (1); congenital myopathy 25 (2); congenital myopathy 26 (1); congenital myopathy 27 (1); congenital myopathy 28 (1); congenital myopathy 29 (1); Compton-North congenital myopathy (2); congenital myopathy 4A (2); congenital myopathy 6 (13); congenital myopathy 1B (2); congenital myopathy 2B (2); congenital myopathy 2C (2); congenital myopathy 5 (2); congenital myopathy 8 (2); congenital myopathy 9A (1); congenital myopathy 9B (1); congenital myopathy 10B (1); congenital myopathy 14 (2); congenital myopathy 15 (2); congenital myopathy 16 (1); congenital myopathy 17 (1); congenital myopathy 18 (2); congenital myopathy 19 (2); congenital myopathy 20 (1); congenital myopathy 21 (5); congenital myopathy 22A (2); congenital myopathy 22B (2); congenital myopathy 4B (1); congenital myopathy 23 (1); hyaline body myopathy (13); congenital myopathy 10A (1); myotonia congenita (18); nemaline myopathy (29); congenital myopathy 1A (5); congenital structural myopathy (69)
